# TG(16:1(9Z)/22:5(7Z,10Z,13Z,16Z,19Z)/20:4(5Z,8Z,11Z,14Z))

Organism: Homo sapiens
Source: Harmonizome dataset HMDB Metabolites of Enzymes
Set type: metabolite
Association: protein-metabolite associations by manual literature curation
Measurement: association by literature curation

Genes (34):
APOA1 APOA4 APOA5 APOB APOC3 APOE CD36 CEL CES1 CETP CPT1A CPT1B CPT2 DGAT1 DGAT2 LIPA LIPC LIPE LIPF LIPG LPL MGLL MOGAT1 MOGAT2 MOGAT3
MTTP P4HB PLB1 PNLIP PNLIPRP1 PNLIPRP2 PNPLA3 PNPLA4 SLC27A1

Link: http://www.hmdb.ca/metabolites/HMDB49018
